positive regulation of hair follicle development
Canis lupus familiaris, Gene Ontology annotations

Any process that activates or increases the frequency, rate or extent of hair follicle development.

Identifier: GO:0051798
Synonyms: up regulation of hair follicle development; up-regulation of hair follicle development; upregulation of hair follicle development
Parent terms: is a positive regulation of developmental process; is a positive regulation of multicellular organismal process; is a regulation of hair follicle development
Regulates: positively regulates hair follicle development
Child terms with annotated genes: positive regulation of hair follicle maturation (2)
Aspect: biological process
Evidence codes: IEA electronic annotation

Genes annotated directly: involved in, IEA (4):
FOXN1, HPSE, NUMA1, TNF

Further genes annotated to more specific terms (2):
TGFB2 WNT5A
